# tubulin N-terminal-methionine acetyltransferase activity

Organism: Xenopus laevis
Source: Gene Ontology annotations
Aspect: molecular function
Evidence codes: IEA electronic annotation

Catalysis of the reaction: acetyl-CoA + N-terminal L-methionyl-[tubulin] = CoA + H+ + N-terminal N(alpha)-acetyl-L-methionyl-[tubulin]. The N-terminus of both alpha- and beta-tubulin are acetylated.

Genes annotated directly (1):
- nat9.S (N-acetyltransferase 9 S homeolog): enables, IEA

Identifier: GO:0120519
Synonyms: tubulin N-terminal N-acetyltransferase activity
Parent terms: is a protein-N-terminal amino-acid acetyltransferase activity
